# Oxygen-dependent proline hydroxylation of Hypoxia-inducible Factor Alpha

Organism: Homo sapiens
Source: miEAA, miRPathDB Reactome mature

microRNAs (18):
- hsa-miR-100-5p
- hsa-miR-130a-3p
- hsa-miR-130b-3p
- hsa-miR-186-5p
- hsa-miR-200c-5p
- hsa-miR-301a-3p
- hsa-miR-301b-3p
- hsa-miR-324-5p
- hsa-miR-331-3p
- hsa-miR-3666
- hsa-miR-3668
- hsa-miR-429
- hsa-miR-4295
- hsa-miR-454-3p
- hsa-miR-615-3p
- hsa-miR-651-3p
- hsa-miR-653-5p
- hsa-miR-92a-3p
